Gene set: partial agenesis of the corpus callosum
Species: Homo sapiens
Database: Harmonizome dataset HPO Gene-Disease Associations
Description: A partial failure of the development of the corpus callosum. (Human Phenotype Ontology, HP_0001338)
Link: http://compbio.charite.de/hpoweb/showterm?id=HP:0001338
Set type: phenotype
Association: gene-phenotype associations by mapping disease genes to disease phenotypes
Measurement: association by data aggregation

Genes (12):
- AMER1 (APC membrane recruitment protein 1)
- CRPPA (CDP-L-ribitol pyrophosphorylase A)
- DHCR24 (24-dehydrocholesterol reductase)
- GLI2 (GLI family zinc finger 2)
- GPSM2 (G protein signaling modulator 2)
- L1CAM (L1 cell adhesion molecule)
- LRP2 (LDL receptor related protein 2)
- MED12 (mediator complex subunit 12)
- MPLKIP (M-phase specific PLK1 interacting protein)
- NSD1 (nuclear receptor binding SET domain protein 1)
- PDHX (pyruvate dehydrogenase complex component X)
- SLC25A19 (solute carrier family 25 member 19)
